Signature: HeadandNeck_Jarvinen06_40genes
Species: Homo sapiens
Database: GeneSigDB
Description: Table 2. Statistically identified genes  whose expression was increased due to copy number gain both in the cell lines and primary tumors
Tissue: Head and Neck Cancer
Study organism: Human
Platform: Agilent_Human1A
Source paper: PMID 16715129, Table21

Genes (40):
- ASH2L (ASH2 like, histone lysine methyltransferase complex subunit)
- BRF2 (BRF2 general transcription factor IIIB subunit)
- C11orf68 (chromosome 11 open reading frame 68)
- C2CD3 (C2 domain containing 3 centriole elongation regulator)
- CCT5 (chaperonin containing TCP1 subunit 5)
- COPS5 (COP9 signalosome subunit 5)
- COQ4 (coenzyme Q4)
- DDX31 (DEAD-box helicase 31)
- DUSP16 (dual specificity phosphatase 16)
- DVL3 (dishevelled segment polarity protein 3)
- ENTPD2 (ectonucleoside triphosphate diphosphohydrolase 2)
- ERLIN2 (ER lipid raft associated 2)
- ESR1 (estrogen receptor 1)
- FADD (Fas associated via death domain)
- FAM220A (family with sequence similarity 220 member A)
- FSAF1 (40S small subunit processome assembly factor 1)
- GNPAT (glyceronephosphate O-acyltransferase)
- GPATCH2L (G-patch domain containing 2 like)
- GTPBP8 (GTP binding protein 8)
- KB-1995A5.13
- KDM5A (lysine demethylase 5A)
- KLHL7 (kelch like family member 7)
- LSM1 (LSM1 homolog, mRNA degradation associated)
- MCCC1 (methylcrotonyl-CoA carboxylase subunit 1)
- MGAM (maltase-glucoamylase)
- MORN1 (MORN repeat containing 1)
- MYCBP2 (MYC binding protein 2)
- NDUFB5 (NADH:ubiquinone oxidoreductase subunit B5)
- NPL (N-acetylneuraminate pyruvate lyase)
- NR1I3 (nuclear receptor subfamily 1 group I member 3)
- PARP4 (poly(ADP-ribose) polymerase family member 4)
- PIP4P1 (phosphatidylinositol-4,5-bisphosphate 4-phosphatase 1)
- PLCH2 (phospholipase C eta 2)
- PLGRKT (plasminogen receptor with a C-terminal lysine)
- PPFIA1 (PPFI scaffold protein A1)
- PSCA (prostate stem cell antigen)
- PSMB5 (proteasome 20S subunit beta 5)
- TOPBP1 (DNA topoisomerase II binding protein 1)
- TRIP13 (thyroid hormone receptor interactor 13)
- ZBTB25 (zinc finger and BTB domain containing 25)
